# trans-aconitate 3-methyltransferase activity

Organism: Saccharomyces cerevisiae S288C
Source: Gene Ontology annotations
Aspect: molecular function
Evidence codes: IDA direct assay; IEA electronic annotation

Catalysis of the reaction: S-adenosyl-L-methionine(1+) + trans-aconitate = (E)-2-(methoxycarbonylmethyl)but-2-enedioate + S-adenosyl-L-homocysteine.

Genes annotated directly (1):
- TMT1 (trans-aconitate 3-methyltransferase): enables, IDA PMID:11695919; IDA (occurs in cytosol) PMID:11695919; IEA

Identifier: GO:0046547
Parent terms: is a S-adenosylmethionine-dependent methyltransferase activity
